Organism: Homo sapiens
Source: Rat Genome Database disease ontology annotations
Evidence codes: IAGP association of genotype and phenotype

Genes annotated directly (1):
- CHD5 (chromodomain helicase DNA binding protein 5): IAGP from ClinVar; IAGP from OMIM; IAGP from ClinVar PMID:25741868; 2 more

Disease: Parenti-Mignot Neurodevelopmental Syndrome
An autosomal dominant neurodevelopmental disorder frequently characterized by impaired intellectual development, speech delay, motor delay, behavioral problems, and epilepsy. Caused by heterozygous mutation in the CHD5 gene on chromosome 1p36.
Identifier: DOID:9003182
Synonyms: CHD5-related condition; PMNDS
Parent terms: is a Neurodevelopmental Disorders; is a Psychomotor Disorders
